Relations of Homo sapiens GCG in MSigDB transcription factor motif sets, through Pathway Commons

GCG has its expression controlled by CDX2 [PMID 1499644, 3841689, 11564718, 12540594, 12810581, 16219666 and 1 more]; DDIT3; FOXC1; MECOM; MEF2A; TBP; TCF3; ZEB1.